Compound: PD169096
Species: Homo sapiens
Database: Probes & Drugs

Targets (4):
- ADORA1 (adenosine A1 receptor): covalent; biochemical pActivity 8.03; cellular pActivity 8.03
- ADORA2A (adenosine A2a receptor): cellular pActivity 7.17
- ADORA2B (adenosine A2b receptor): cellular pActivity 6.65
- ADORA3 (adenosine A3 receptor): cellular pActivity 7.35
